Relations of Homo sapiens ZNF185 in curated interaction databases, through Pathway Commons

ZNF185 interacts with AARSD1 (IntAct/BioGRID) [PMID 32296183]; ACTBL2 (IntAct/BioGRID) [PMID 30021884]; AGPAT1 (BioGRID) [PMID 33961781]; ALDH1B1 (BioGRID) [PMID 35831314]; APEX1 (BioGRID) [PMID 28986522]; ATG16L1 (BioGRID) [PMID 37689310]; BICD2 (BioGRID) [PMID 28718761]; C18orf21 (BioGRID) [PMID 33961781]; CBX8 (IntAct/BioGRID) [PMID 32296183]; CCR1 (BioGRID) [PMID 33961781]; CDH1 (BioGRID) [PMID 25468996]; CDK15 (IntAct/BioGRID) [PMID 28514442]; CEP76 (IntAct/BioGRID) [PMID 32296183]; CIAO1 (BioGRID) [PMID 37689310]; COPS5 (IntAct/BioGRID) [PMID 21145461]; CRY1 (IntAct) [PMID 23133559]; CUL3 (BioGRID) [PMID 35563538]; DDX39B (BioGRID) [PMID 35973989]; DHDH (BioGRID) [PMID 33961781]; EMILIN1 (BioGRID) [PMID 33961781]; ENG (IntAct/BioGRID) [PMID 31540324]; ESR1 (IntAct/BioGRID) [PMID 34591612]; ESR2 (BioGRID) [PMID 29509190]; ETNK2 (BioGRID) [PMID 33961781]; FNDC5 (BioGRID) [PMID 33961781].
ZNF185 interacts with GOT1 (BioGRID) [PMID 33961781]; HDAC6 (BioGRID) [PMID 35676659]; HNRNPA3 (BioGRID) [PMID 35831314]; HSF2BP (IntAct/BioGRID) [PMID 32296183]; HSPA5 (BioGRID) [PMID 36042349]; HSPA8 (BioGRID) [PMID 32687490]; IL12RB1 (BioGRID) [PMID 33961781]; KLRG2 (BioGRID) [PMID 33961781]; LMO2 (IntAct/BioGRID) [PMID 32296183]; MBNL1 (BioGRID) [PMID 33961781]; MCM7 (IntAct) [PMID 23764002]; MRPL27 (BioGRID) [PMID 33961781]; MYC (BioGRID) [PMID 29467282]; NRSN1 (BioGRID) [PMID 33961781]; OR2A4 (BioGRID) [PMID 33961781]; PIGT (BioGRID) [PMID 33961781]; PIH1D2 (IntAct/BioGRID) [PMID 32296183]; PML (BioGRID) [PMID 34795231]; PPP2R2B (BioGRID) [PMID 33961781]; PRPF8 (IntAct/BioGRID) [PMID 30021884]; PRR23B (IntAct/BioGRID) [PMID 32296183]; PTGES3L-AARSD1 (IntAct/BioGRID) [PMID 32296183]; RNF38 (BioGRID) [PMID 35568845]; SEPTIN9 (BioGRID) [PMID 30975701]; SOX2 (BioGRID) [PMID 34732716].
ZNF185 interacts with SRRT (BioGRID) [PMID 33961781]; SSUH2 (BioGRID) [PMID 33961781]; STX17 (BioGRID) [PMID 33961781]; TRMU (BioGRID) [PMID 33961781]; UBE3A (BioGRID) [PMID 34421347]; WDTC1 (BioGRID) [PMID 37689310]; WIPI1 (BioGRID) [PMID 33499712]; ZNF750 (BioGRID) [PMID 25228645].